# heart conduction disease

Organism: Homo sapiens
Source: Harmonizome dataset DISEASES Curated Gene-Disease Association Evidence Scores
Set type: disease
Association: gene-disease associations by integrating evidence from manual literature curation
Measurement: association by literature curation

A cardiovascular system disease that involves the heart's electrical conduction system. (Human Disease Ontology, DOID_10273)

Genes (21):
KCNA5 GPD1L GATA5 CACNB2 SCN1B SCN2B HCN4 KCNJ2 SCN3B KCNQ1 KCNE2 PRKAG2 CACNA1C ABCC9 SCN4B KCNE3 NPPA SCN5A NUP155 GJA5 MYH6
